Organism: Pseudomonas aeruginosa PAO1
Source: Gene Ontology annotations
Aspect: cellular component
Evidence codes: IBA biological aspect of ancestor

Genes annotated directly (3):
- kdpB (potassium-transporting ATPase subunit B): part of, IBA
- kdpA (potassium-transporting ATPase subunit A): part of, IBA
- kdpC (potassium-transporting ATPase subunit C): part of, IBA

GO term: potassium:proton antiporter complex
A protein complex which is capable of potassium:proton antiporter activity.
Identifier: GO:1903103
Parent terms: is a transmembrane transporter complex
